Organism: Homo sapiens
Source: Enrichr library DisGeNET
Set type: genes associated with a disease
Resource: https://www.disgenet.org

Genes (164):
ABCB1, ABCC1, ABO, ANXA1, APAF1, AR, ARID1A, ASS1, BCL2, BCL2L14, BDNF, BLCAP, BRINP1, BSG, CA2, CCND1, CD200, CD44, CD80, CD82, CD86, CD99, CDK1, CDK2, CDKN1A,
CDKN1C, CDKN2A, CDKN2B, CDKN3, CEP55, CHD6, CIB2, CIP2A, CSF2, CTAG1A, CTAG1B, CTAGE1, CXCL11, CXCL8, CYB5R3, DAB2, DAP, DAPK1, DCC, DNMT1, DNMT3A, DNMT3B, DOC2A, E2F1, E2F3,
EGFR, ELAVL3, ELK1, EPHB2, EPHB4, ERBB2, ERBB4, ESR1, EZH2, FEZ1, FGF2, FGFR3, FHIT, FN1, GATA6, GLB1, GLI1, GNAS, GSTA1, GSTM1, GSTP1, GSTT1, HERPUD1, HIF1A, HLA-C,
HOTAIR, HOXA13, HPGDS, HRAS, IFNA1, IFNA13, IGF1, IGF2, IGFBP3, IGFBP7, IL2RA, IL4, IL6, ILK, ISG20, JUP, KCNQ1OT1, KRT20, KRT8, LASP1, LCN1, LIAT1, LIN28A, LZTS1, MAP2K7,
MARCKSL1, MBD2, MECP2, MGMT, MLH1, MLRL, MMP13, MMP9, MRC1, MRPL28, MSH2, MSH6, MTR, NEU1, NEURL1, NF1, NME1, NOG, NTRK2, NXT1, PAX5, PCNA, PLAU, POLD1, PPP1R1A,
PRAP1, PRSS8, PRTN3, PSCA, PTCH1, PTEN, PTGS2, RB1, REEP5, SLC12A6, SLC12A9, SLC25A20, SNAP25, SPAG9, SPG11, SPG7, STMN1, SUB1, TBC1D9, TERT, TGFB1, TGFBI, TGFBR1, TIMM8A, TNKS,
TP53, TSC1, TYK2, UBIAD1, UCA1, UPK1B, UPK2, UPK3A, UPP2, VEGFA, WLS, XRCC1, ZFYVE26, ZNF165

Gene set: TARSAL-CARPAL COALITION SYNDROME
